SETDB2 (SET domain bifurcated histone lysine methyltransferase 2)
Homo sapiens, ChEA3 tissue library, lung

Content: genes co-expressed with the factor in samples of this tissue

Co-expressed genes (300):
ZNF44, RP11-124L9.2, ZNF589, RP11-65E22.2, RPS19P3, ZNF602P, CTB-47B11.1, HMGB1P20, RP11-172F4.2, RP11-90H3.2, HMGB1P5, HMGB1P11, RP11-364B6.2, RFXAP, PFN1P1, RP11-700P18.2, ZNF649, FOXP3, RPL5P22, RPL23P2, CBX3P9, TMEM236, HSP90AB2P, AC104306.1, RP11-552F3.12,
ZNF253, RP11-425L10.1, CKS1BP3, FBXO40, SLC24A5, RPL5P5, CREBRF, CALM2P2, ANAPC1P1, DFFB, RP4-800G7.2, SP100, FGFR1OP2, MORN3, SUSD1, GSTM5, WBP11P1, HYCC2, UBOX5, SPATA31C1, SEPTIN7P7, LINS1, GABPB2, PIK3CD, CIAO3,
SARAF, HMGN2P46, HSFY1, RPL5P29, RP11-444E17.6, SNX31, AKR1D1, DOCK2, VPS8, CHTOP, ARSA, TTF2, RCSD1, DOCK8, RP11-643G16.4, CLCN2, CTC-559E9.6, MGAT4A, DIXDC1, ITK, SP140L, KMT2E, NCKAP1L, GPR155, SGK3,
PDE3B, IKZF1, BAIAP3, LY75, ARAP2, CTD-2026D20.3, SPRYD4, RPS4XP5, CYLD, ELMO1, RRN3P1, AC016549.1, CCSER2, UBAP1L, EEF1A1P13, PIK3CG, LILRA4, KLHL6, TRIM22, EVI2B, IFT22, SYNRG, ST8SIA4, RP11-603J24.9, LCP1,
LYST, RORA, LAPTM5, PLXDC1, TTC39B, PI4KAP2, GIT2, CLK3, CYTIP, PHF11, IQGAP2, PTPRC, APOL6, INPP5D, POC1B, CALCOCO2, ANKRD44, NLRC3, LY9, FOXO1, SEPTIN7P2, STAT5A, SLFN12L, ACAP1, DDX59,
ANKRD12, PARVG, PTGER4, GPRIN3, RP11-330M2.4, TBC1D3I, RP11-288H12.3, ZC3H12D, EVI2A, CTD-2554C21.2, ARHGAP15, CLEC2D, RAB4B, TMC2, ITSN2, GPATCH4, SRGAP3, SPATA13, GAB3, TCEAL6, REL, CELF2, MAP4K1, CBLB, SNRPFP1,
IL10RA, MCOLN2, RASGEF1B, RHOH, ZNF831, PIK3R1, CRLF3, LRRC8C, CCDC66, N4BP2L2, CRYZL1, ELF1, RAB13, PRDM1, IKZF3, LRTM2, FAM78A, SNX15, PTPN22, INPP5B, PAG1, CD84, WIPF1, PHOX2A, KDM4C,
ZNF396, RASGRP1, NFATC2, CYP20A1, SYNPO2L, PPP3CC, ZEB2, ATF4P3, ATF7IP, RASGRP3, ITPKB, IRF4, QTMAN, CARD8, HECA, NFATC3, PIK3IP1, LDLRAD4, MORC3, ZNF568, DOCK10, SIDT1, APBB1IP, CDC42SE2, PNRC1,
PARP8, ZNF506, ZNF141, HCLS1, MPP4, IL21R, CD96, BTN3A1, RAB8B, PRDM14, TRIM38, P2RX7, NUGGC, ARHGAP25, SLA, LEPROTL1, MYO1G, MDM4, UBR2, USP15, PRKCH, NPM1P27, ZNF708, SMARCA2, RPL17P50,
CARINH, RSBN1, HYKK, ITGB2, TNFRSF9, CASP10, DOCK11, DENND1B, BTG1, MR1, PIK3R5, DRAXIN, SENP7, ASB16, RAD9B, CYP4V2, CD37, N4BP2L1, RNF125, NRF1, CD53, SFMBT2, ITGAL, RGS1, IL16,
CEP85L, SAMD9L, ARL17B, P2RY10, ZBTB24, SPN, SNX20, GVINP1, SP140, RP11-437B10.1, KLRD1, ATAD2B, SMAP2, CASP8, GBP2, ITGA4, C9orf78, EPC1, TMEM53, HNRNPA3P6, TANK, FGD2, CORO7, STK17A, PRKCB,
ZNF292, ELF2, AKNA, RASSF5, KLHL28, FAM204A, LCP2, WDR13, STK4, TSC22D3, SKINT1L, IL12RB1, NLRC5, CYTH4, NOD2, XRN1, COX20, CIITA, PPM1K, PTPN2, ARHGAP30, PLCL2, FLI1, IPCEF1, ATXN1
